# HATs acetylate histones

Organism: Homo sapiens
Source: Harmonizome dataset Reactome Pathways 2024
Set type: pathway
Association: protein-pathway associations from curated pathways
Measurement: association by literature curation

Genes (108):
ACTB, ACTL6A, ATF2, ATXN7, ATXN7L3, BRD1, BRD8, BRPF1, BRPF3, CFL1, CLOCK, CREBBP, DMAP1, DR1, ELP1, ELP2, ELP3, ELP4, ELP5, ELP6, ENY2, EP300, EP400, EPC1, H2AC1,
H2AC11, H2AC12, H2AC14, H2AC18, H2AC20, H2AC21, H2AC25, H2AC4, H2AC6, H2AC7, H2BC1, H2BC11, H2BC12, H2BC13, H2BC14, H2BC15, H2BC17, H2BC18, H2BC21, H2BC26, H2BC3, H2BC4, H2BC5, H2BC9, H3C15,
H3C8, H4C1, HAT1, HCFC1, ING3, ING4, ING5, JADE1, JADE2, JADE3, KANSL1, KANSL2, KANSL3, KAT14, KAT2A, KAT2B, KAT5, KAT6A, KAT6B, KAT7, KAT8, MBIP, MCRS1, MEAF6, MORF4L1,
MORF4L2, MRGBP, MSL1, MSL2, MSL3, NCOA1, NCOA2, OGT, PAX3, PHF20, RBBP7, RUVBL1, RUVBL2, SAP130, SGF29, SUPT20H, SUPT3H, SUPT7L, TADA1, TADA2A, TADA2B, TADA3, TAF10, TAF12, TAF5L,
TAF6L, TAF9, TRRAP, USP22, WDR5, YEATS2, YEATS4, ZZZ3

Link: https://reactome.org/PathwayBrowser/#/R-HSA-3214847
